Organism: Homo sapiens
Source: Enrichr library DisGeNET
Set type: genes associated with a disease
Resource: https://www.disgenet.org

Genes (21):
BRAF, COL7A1, FERMT1, GJA1, GJB2, GJB6, KIF1A, KRAS, KRT14, KRT74, MAP2K1, MAP2K2, MBTPS2, NECTIN1, RETREG1, SAT1, SCN9A, STAT3, TP63, WNK1, WNT10A

Gene list: Dystrophic fingernails
